# fibrosarcoma

Organism: Mus musculus
Source: Alliance of Genome Resources disease annotations
Evidence codes: IEA electronic annotation

A connective tissue cancer that has material basis in fibrous connective tissue and characterized by the presence of immature proliferating fibroblasts or undifferentiated anaplastic spindle cells in a storiform pattern.

Associated genes (2):
- Cdc42 (cell division cycle 42): implicated via orthology, IEA based on CDC42 (Hsa)
- Tnfrsf1a (tumor necrosis factor receptor superfamily, member 1a): implicated via orthology, IEA based on TNFRSF1A (Hsa)

Further genes annotated to more specific terms (4):
Col1a1, Vegfa, Pdgfb, Mxi1

Identifier: DOID:3355
Synonyms: fibrocytic tumor; fibrosarcoma of soft tissue; fibrosarcomas
Parent terms: is a sarcoma; is a connective tissue cancer; is a Fibrous Tissue Neoplasms
Child terms with annotated genes: dermatofibrosarcoma protuberans (2); neurofibrosarcoma (2)
